Set: PSMG3-AS1
Species: Homo sapiens
Database: Enrichr library lncHUB lncRNA Co-Expression
Set type: genes whose expression correlates most with the named gene across public RNA-seq samples
Resource: https://amp.pharm.mssm.edu/lnchub/

Genes (100):
- ABR (ABR activator of RhoGEF and GTPase)
- ADD1 (adducin 1)
- ANK2 (ankyrin 2)
- APBB1 (amyloid beta precursor protein binding family B member 1)
- ARNT2 (aryl hydrocarbon receptor nuclear translocator 2)
- ASPNAT (aspartate N-acetyltransferase)
- ATP6V0A1 (ATPase H+ transporting V0 subunit a1)
- ATP6V0E2 (ATPase H+ transporting V0 subunit e2)
- B4GAT1 (beta-1,4-glucuronyltransferase 1)
- C12orf76 (chromosome 12 open reading frame 76)
- C1orf216 (chromosome 1 open reading frame 216)
- C3orf18 (chromosome 3 open reading frame 18)
- CD99L2 (CD99 molecule like 2)
- CDIP1 (cell death inducing p53 target 1)
- CDS2 (CDP-diacylglycerol synthase 2)
- CERS1 (ceramide synthase 1)
- CHST10 (carbohydrate sulfotransferase 10)
- CLCN6 (Cl-/H+ antiporter 6)
- CORO2B (coronin 2B)
- CYB5D2 (cytochrome b5 domain containing 2)
- DAAM2 (dishevelled associated activator of morphogenesis 2)
- DCAKD (dephospho-CoA kinase domain containing)
- DIPK1C (divergent protein kinase domain 1C)
- DIRAS1 (DIRAS family GTPase 1)
- DNAJC18 (DnaJ heat shock protein family (Hsp40) member C18)
- DPP6 (dipeptidyl peptidase like 6)
- EFR3B (EFR3 homolog B)
- FAM120C (family with sequence similarity 120 member C)
- FMN2 (formin 2)
- GDF1 (growth differentiation factor 1)
- GNAO1 (G protein subunit alpha o1)
- GNG7 (G protein subunit gamma 7)
- HABP4 (hyaluronan binding protein 4)
- HDHD2 (haloacid dehalogenase like hydrolase domain containing 2)
- IGIP (IgA inducing protein)
- IGSF11 (immunoglobulin superfamily member 11)
- IP6K1 (inositol hexakisphosphate kinase 1)
- ITPKB (inositol-trisphosphate 3-kinase B)
- KAT2B (lysine acetyltransferase 2B)
- KCTD2 (potassium channel tetramerization domain containing 2)
- LRRC4B (leucine rich repeat containing 4B)
- LYRM9 (LYR motif containing 9)
- MAGI2 (membrane associated guanylate kinase, WW and PDZ domain containing 2)
- MEGF8 (multiple EGF like domains 8)
- METRN (meteorin, glial cell differentiation regulator)
- MLC1 (modulator of VRAC current 1)
- MORN4 (MORN repeat containing 4)
- MYEF2 (myelin expression factor 2)
- NACC2 (NACC family member 2)
- NICN1 (nicolin 1, tubulin polyglutamylase complex subunit)
- NIM1K (NIM1 serine/threonine protein kinase)
- NUDCD3 (NudC domain containing 3)
- NUDT3 (nudix hydrolase 3)
- PCDHGA1 (protocadherin gamma subfamily A, 1)
- PCDHGA10 (protocadherin gamma subfamily A, 10)
- PCDHGA11 (protocadherin gamma subfamily A, 11)
- PCDHGA12 (protocadherin gamma subfamily A, 12)
- PCDHGA2 (protocadherin gamma subfamily A, 2)
- PCDHGA3 (protocadherin gamma subfamily A, 3)
- PCDHGA4 (protocadherin gamma subfamily A, 4)
- PCDHGA5 (protocadherin gamma subfamily A, 5)
- PCDHGA6 (protocadherin gamma subfamily A, 6)
- PCDHGA7 (protocadherin gamma subfamily A, 7)
- PCDHGA8 (protocadherin gamma subfamily A, 8)
- PCDHGA9 (protocadherin gamma subfamily A, 9)
- PCDHGB1 (protocadherin gamma subfamily B, 1)
- PCDHGB2 (protocadherin gamma subfamily B, 2)
- PCDHGB3 (protocadherin gamma subfamily B, 3)
- PCDHGB4 (protocadherin gamma subfamily B, 4)
- PCDHGB5 (protocadherin gamma subfamily B, 5)
- PCDHGB6 (protocadherin gamma subfamily B, 6)
- PCDHGB7 (protocadherin gamma subfamily B, 7)
- PCDHGC4 (protocadherin gamma subfamily C, 4)
- PCDHGC5 (protocadherin gamma subfamily C, 5)
- PEX12 (peroxisomal biogenesis factor 12)
- POMT1 (protein O-mannosyltransferase 1)
- POU6F1 (POU class 6 homeobox 1)
- PPP1R3F (protein phosphatase 1 regulatory subunit 3F)
- PWWP3A (PWWP domain containing 3A, DNA repair factor)
- RAB41 (RAB41, member RAS oncogene family)
- SDC3 (syndecan 3)
- SGSM2 (small G protein signaling modulator 2)
- SHISA4 (shisa family member 4)
- STMN3 (stathmin 3)
- SYNGR1 (synaptogyrin 1)
- TECPR2 (tectonin beta-propeller repeat containing 2)
- TSC22D4 (TSC22 domain family member 4)
- TTLL1 (TTL family tubulin polyglutamylase complex subunit L1)
- TTYH2 (tweety family member 2)
- TUBG2 (tubulin gamma 2)
- UBE2D4 (ubiquitin conjugating enzyme E2 D4)
- VAMP2 (vesicle associated membrane protein 2)
- VPS39 (VPS39 subunit of HOPS complex)
- VPS41 (VPS41 subunit of HOPS complex)
- WBP2 (WW domain binding protein 2)
- ZHX3 (zinc fingers and homeoboxes 3)
- ZNF425 (zinc finger protein 425)
- ZNF843 (zinc finger protein 843)
- ZNF853 (zinc finger protein 853)
- ZNF862 (zinc finger protein 862)
